# MCM complex

Organism: Aspergillus nidulans FGSC A4
Source: Gene Ontology annotations
Aspect: cellular component
Evidence codes: IBA biological aspect of ancestor; IEA electronic annotation

A hexameric protein complex required for the initiation and regulation of DNA replication.

Genes annotated directly: part of, IBA; IEA (6):
- ANIA_00228 (MCM DNA helicase complex subunit MCM6)
- ANIA_02491 (MCM DNA helicase complex subunit MCM2)
- ANIA_05992 (mini-chromosome maintenance complex protein 7)
- ANIA_06070 (MCM DNA helicase complex subunit MCM4)
- ANIA_07994 (MCM DNA helicase complex subunit MCM5)
- ANIA_10497 (MCM DNA helicase complex subunit MCM3)

Identifier: GO:0042555
Synonyms: mini-chromosome maintenance complex
Parent terms: is a protein-containing complex
